Cryptosporidium Pyruvate:ferredoxin oxidoreductase (Crypto CpPNO)
Therapeutic Target Database, successful target

Gene: Crypto CpPNO
Synonyms: Pyruvate:NADP+ oxidoreductase; PFOR; CpPNO
Class: Aldehyde/oxo donor oxidoreductase
EC number: EC 1.2.1.51
Function: May have an important role in respiratorymetabolism. Cryptosporidium have a relic mitochondrion with no function in energy metabolism so it is not known if PFOR has a function.

Drugs by highest clinical status
Approved: Nitazoxanide (modulator)
